# GO0005230 extracellular ligand gated ion channel activity

Organism: Mus musculus
Source: miEAA, miRWalk GO mature

microRNAs (17):
- mmu-miR-34b-5p
- mmu-let-7b-5p
- mmu-miR-15a-5p
- mmu-miR-340-5p
- mmu-miR-541-5p
- mmu-miR-223-3p
- mmu-miR-30e-5p
- mmu-miR-26a-5p
- mmu-miR-136-5p
- mmu-miR-24-3p
- mmu-miR-9-5p
- mmu-miR-425-5p
- mmu-miR-149-5p
- mmu-miR-758-3p
- mmu-miR-17-5p
- mmu-miR-324-3p
- mmu-miR-181a-5p
